# DENTICI-NOVELLI NEURODEVELOPMENTAL SYNDROME

Organism: Homo sapiens
Source: Rat Genome Database disease ontology annotations
Evidence codes: IAGP association of genotype and phenotype

This disease is an autosomal recessive disorder characterized by global developmental delay with impaired intellectual development apparent from infancy.

Genes annotated directly (1):
- ZNF526 (zinc finger protein 526): IAGP from ClinVar; IAGP from OMIM; IAGP from ClinVar PMID:25741868

Identifier: DOID:9002634
Synonyms: DENNED; ZNF526-RELATED CONDITION
Parent terms: is a Neurodevelopmental Disorders
